# Congenital neutropenia-combined immunodeficiency due to MKL1 deficiency

Organism: Homo sapiens
Source: Orphanet rare diseases and associated genes

A rare primary immunodeficieny due to a defect in innate immunity characterized by infantile-onset severe, recurrent bacterial infections. Patients may present with septic shock, meningitis, progressive and severe pneumonia (mostly associated with Pseudomonas infection), malignant otitis media, cutaneous and subcutaneous abscesses and poor wound healing. Severe impairment in neutrophil phagocytosis/migration are reported in all patients. Mild thrombocytopenia can also be present.

Associated genes (1):
- MRTFA (myocardin related transcription factor A): disease-causing germline mutation(s), PMID:32128589

Identifier: ORPHA:619941
Parent terms: is a Non-syndromic congenital phagocyte functional defect
